Curated Gene Ontology annotations of one organism
Evidence codes: EXP inferred from experiment

cyanuric acid amidohydrolase activity (molecular function, GO:0018753)
- BN5_3198 (Cyanuric acid amidohydrolase): enables, EXP PMID:28235873

Organism: Ectopseudomonas oleovorans CECT 5344
